Organism: Homo sapiens
Source: Harmonizome dataset MW Enzyme Metabolite Associations
Set type: metabolite
Association: protein-metabolite associations from low-throughput or high-throughput metabolomics studies
Measurement: association by data aggregation

Genes (8):
MAOB, IDO1, METTL6, MAOA, AANAT, IDO2, DDC, INMT

Set: Serotonin
A primary amino compound that is the 5-hydroxy derivative of tryptamine. (Chemical Entities of Biological Interest Ontology, CHEBI_28790)
Link: https://www.kegg.jp/entry/C00780
